Organism: Mus musculus
Source: MSigDB 2026.2.Mm, GO biological process

Members (44):
- Ak9 (adenylate kinase 9)
- Cad (carbamoyl-phosphate synthetase 2, aspartate transcarbamylase, and dihydroorotase)
- Cda (cytidine deaminase)
- Cdadc1 (cytidine and dCMP deaminase domain containing 1)
- Cdk1 (cyclin dependent kinase 1)
- Cmpk1 (cytidine/uridine monophosphate kinase 1)
- Cmpk2 (cytidine/uridine monophosphate kinase 2)
- Cps1 (carbamoyl-phosphate synthetase 1)
- Ctps1 (cytidine 5'-triphosphate synthase 1)
- Ctps2 (cytidine 5'-triphosphate synthase 2)
- Dck (deoxycytidine kinase)
- Dctd (dCMP deaminase)
- Dhodh (dihydroorotate dehydrogenase)
- Dtymk (deoxythymidylate kinase)
- Dut (deoxyuridine triphosphatase)
- Fzr1 (fizzy and cell division cycle 20 related 1)
- Mtor (mechanistic target of rapamycin kinase)
- Nme1 (NME/NM23 nucleoside diphosphate kinase 1)
- Nme2 (NME/NM23 nucleoside diphosphate kinase 2)
- Nme3 (NME/NM23 nucleoside diphosphate kinase 3)
- Nme4 (NME/NM23 nucleoside diphosphate kinase 4)
- Nme5 (NME/NM23 family member 5)
- Nme6 (NME/NM23 nucleoside diphosphate kinase 6)
- Nme7 (NME/NM23 family member 7)
- Nme9 (NME/NM23 family member 9)
- Rrm1 (ribonucleotide reductase M1)
- Rrm2 (ribonucleotide reductase M2)
- Shmt1 (serine hydroxymethyltransferase 1 (soluble))
- Slc19a2 (solute carrier family 19 (thiamine transporter), member 2)
- Slc19a3 (solute carrier family 19, member 3)
- Slc25a19 (solute carrier family 25 (mitochondrial thiamine pyrophosphate carrier), member 19)
- Slc4a7 (solute carrier family 4, sodium bicarbonate cotransporter, member 7)
- Tbpl1 (TATA box binding protein-like 1)
- Thtpa (thiamine triphosphatase)
- Tk1 (thymidine kinase 1)
- Tpk1 (thiamine pyrophosphokinase)
- Tyms (thymidylate synthase)
- Uck1 (uridine-cytidine kinase 1)
- Uck2 (uridine-cytidine kinase 2)
- Uckl1 (uridine-cytidine kinase 1-like 1)
- Umps (uridine monophosphate synthetase)
- Upp1 (uridine phosphorylase 1)
- Upp2 (uridine phosphorylase 2)
- Uprt (uracil phosphoribosyltransferase)

Gene list: GOBP_PYRIMIDINE_CONTAINING_COMPOUND_BIOSYNTHETIC_PROCESS
pyrimidine-containing compound biosynthetic process
Exact source: GO:0072528
